congenital myasthenic syndrome 4B
Homo sapiens, Rat Genome Database disease ontology annotations

A congenital myasthenic syndrome characterized by autosomal recessive inheritance of postsynaptic neuromuscular junction defects, early-onset progressive muscle weakness, and kinetic abnormalities of the AChR channel that has material basis in homozygous or compound heterozygous mutation in the CHRNE gene on chromosome 17p13.

Identifier: DOID:0110677
Synonyms: CMS4B; congenital myasthenic syndrome 4B, fast-channel
Parent terms: is a autosomal recessive disease; is a Congenital Myasthenic Syndrome, Fast-Channel; is a congenital myasthenic syndrome 4
Evidence codes: IAGP association of genotype and phenotype

Genes annotated directly (1):
- CHRNE (cholinergic receptor nicotinic epsilon subunit): IAGP from OMIM; IAGP from ClinVar PMID:22678886; IAGP from ClinVar PMID:25741868
